Abnormal delivery
Homo sapiens, DisGeNET, all sources

UMLS: C0549629
Class: Pathologic Function

Score 0.1 to 0.3 (32):
JAG1, CACNA1A, FBN1, HNRNPK, MYBPC1, PPP3CA, SCN2A, SCN4A, SMO, SPG7, STIM1, TBX2, USP7, CDK13, EED, PIGQ, TRIP11, AUTS2, WAC, POMP, MAGEL2, ASXL2, ALG1, GATAD2B, IRF2BPL,
FA2H, UBA5, ASXL3, TRIM8, TBCK, AFG2A, NPHP3-ACAD11
